Organism: Homo sapiens
Source: GeneSigDB
Tissue: Leukemia
Study organism: Human
Platform: affy_U133A
Source paper: PMID 18477771, Table11

Genes (33):
BAG2 BAX BCL2 BCL2A1 CASP3 CASP6 CASP8 CTSB FAS FCMR GADD45B GZMA GZMH IL2RB LCK LITAF MCL1 NFKBIA PDCD4 PRDX2 PRF1 RAF1 RELA RHOT2 SERPINB9
STAT1 TNFAIP3 TNFAIP8 TNFSF10 TNFSF13 TP53 TP53BP2 TUBB

Signature: Leukemia_Shah08_34genes
Table 1. List of differentially expressed genes in leukemic LGLs compared with activated enriched CD8+ cells that belong to GO category apoptosis (GO:0006915)
